Gene set: LINIFANIB
Species: Homo sapiens
Database: Harmonizome dataset DGIdb Drug Targets 2026
Link: https://dgidb.org/results?searchType=drug&searchTerms=LINIFANIB
Set type: drug
Association: protein-drug associations by data aggregation and curation
Measurement: association by data aggregation

Genes (70):
CAMK1, RPS6KA4, PBK, FES, SRMS, RPS6KA5, PLK3, TEK, CSNK1G1, PRKG1, SRPK1, CSNK1G2, DYRK3, HIPK4, CDK8, CDK19, FLT4, FER, CAMK2D, HIPK2, MARK2, PDGFRB, MELK, BRSK1, CAMK2B,
CAMK2G, FLT1, MKNK2, CSNK2A1, CSF1R, EPHA2, IRAK1, MAPK13, MAP3K20, CSNK1D, MAP4K2, FLT3, FRK, LTK, MINK1, MST1R, SLK, TAOK1, KDR, RET, MAP4K5, PLK4, PTK2, IRAK4, MAPK9,
PDGFRA, RPS6KB1, BLK, ROCK1, LYN, MAP2K2, AXL, CLK4, ROCK2, NTRK3, NTRK2, INSR, KIT, SRC, AURKB, MAPK14, FGFR3, MET, ALK, YES1
